Pregnane X receptor (NR1I2)
Therapeutic Target Database, literature-reported target

Gene: NR1I2
Synonyms: Steroid and xenobiotic receptor; SXR; PXR; Orphan nuclear receptor PXR; Orphan nuclear receptor PAR1; Nuclear receptor subfamily 1 group I member 2
Class: Nuclear hormone receptor
Function: Transcription factor that activates the transcription of multiple genes involved in the metabolism and secretion of potentially harmful xenobiotics, drugs and endogenous compounds. Activated by the antibiotic rifampicin and various plant metabolites, such as hyperforin, guggulipid, colupulone, and isoflavones. Response to specific ligands is species-specific. Activated by naturally occurring steroids, such as pregnenolone and progesterone. Binds to a response element in the promoters of the CYP3A4 and ABCB1/MDR1 genes. Nuclear receptor that binds and is activated by variety of endogenous and xenobiotic compounds.

Drugs by highest clinical status
Investigative: pregnenolone-16alpha-carbonitrile (agonist); trihydroxycholestane (agonist); schisandrin A (agonist); 3-keto-lithocholic acid (agonist); Hyperforin (binder); WAY-214950 (inhibitor)
